PMC7605554-media-2.xlsx-DEGs Specific For Each Wave-Intermediate Up CD4 Specific
Homo sapiens, Enrichr library Rummagene signatures

Study: PMC7605554
Set type: gene sets mined from supplementary tables of open-access papers
Resource: https://rummagene.com/

Labelled up (287):
GPR137B, RMDN2, SUV39H2, CCDC77, NLRC5, WDR64, ASCC3, DNA2, SYCP2, MYO5C, PALS1, PSAT1, TNFSF8, IL18R1, CHRNA6, MMAA, LPIN1, DCAF4L2, PIGW, SELENOI, EXOC6, XCL2, DCAF4, PMF1, PMF1-BGLAP,
PAICS, PSMA6, POLR3H, ACOT7, TAPBPL, LRATD2, NANOGP1, RIPK2, TNFSF13, EPB41L5, SLC15A3, KLRK1, OR52N4, PSMA5, DUSP22, WDR12, MPZL1, HELZ2, SPATA13, CD109, DCAF4L1, GMNN, USP42, FGF2, DNAH12,
STAT4, FBXW8, CDKL1, PCK2, S100A11, SLC18B1, ST3GAL6, STK3, ENDOD1, SLA2, APOO, RAB24, TARS1, H2AC19, IRGM, CSF1, SUB1, PUS7, AK4, NDUFA9, ZSWIM5, SCARB2, SERPINB9, NAA25, PSME1,
PDSS1, SLFN13, RCN1, TMEM62, TAF5L, STX17, TREM1, OR52K1, UBE2E2, DCBLD1, EXO1, CALCOCO2, P2RY14, CREM, LIF, FARSB, CHST6, MCOLN2, DISC1, RAPGEF2, FNDC3A, STAP2, HYAL2, ARAP2, XCL1,
EIF2S2, NBN, HPRT1, SRM, XRN1, WASHC4, LRRC3, UCHL3, OR52K2, CHST5, CCZ1, TRIP13, KPNB1, PTPN1, TRIB2, LYSMD2, NOD1, GEN1, TMEM123, PRMT3, SUPT3H, GSDMD, RAB11A, HYCC1, PROK2,
SLC29A1, CARD11, TBC1D1, CAST, APOL1, NRBP1, CAPG, YARS1, TBKBP1, PRDX4, NUCB1, ADRB2, CD48, DNPEP, LMO2, RPS6KA5, SERPINB6, CCZ1B, TAP2, PFKP, GSN, PRSS23, SLC25A28, ACOT4, ENTPD5,
ANKFY1, KMO, FASLG, PARP10, METTL1, GNGT2, TRIP6, TIGIT, CD47, TAPBP, NANOGP8, MACIR, BLVRA, SLFN11, TMEM229B, NEFH, PFKM, UTP4, PODXL2, RAD51AP1, HSD11B2, ACTA2, PSMA3, SPTLC3, PRR5,
WARS2, PPA1, STIMATE, PLEK, CHEK1, H2AC18, DGLUCY, ACSL5, LAMA2, SCO2, CD2AP, KCNK15, UBXN2A, KLF6, GTPBP1, BUB1, GCNT2, NLN, ANXA4, CLSPN, HDAC4, WDR3, APOL4, ELF4, TSPAN33,
CGAS, RNF144B, APOL2, LMNB1, SP140L, RNF157, CDC20, INPP4B, NDFIP2, TTK, ABCB6, ATF3, ELOVL5, AK4P3, OXCT1, TIA1, CA6, HPSE, JAK3, MCL1, MANEA, JAK2, RGS13, RHBDD1, NEDD1,
APOL3, RHEBL1, CBLN3, SIDT1, RP2, HM13, SMCHD1, CSRNP1, SP140, FANCL, PUM3, CDKN2D, ATP2B4, SCLT1, PSMB10, PRNP, SH2D4A, ECE1, LMO4, SNTB1, GRAMD1C, S100A6, BLMH, CTPS1, ZNF239,
MOV10, CXCL9, NKX3-1, NCOA3, ALOX5, UBXN8, FYTTD1, SLC39A4, RFESD, PIM1, FKBP11, WDR4, DPH1, FAR2, KLRC4-KLRK1, HSPA1B, TRIM26, DPM2, LY86, ALPK1, ATP10A, NXT2, ZMPSTE24, ASPHD2, CTSO,
NADK, CISD3, SYNE2, MIER1, NOTCH1, PSME2, PSMA4, PSMA2, USP15, NANOG, PINLYP, PRKD2
